# low-density lipoprotein particle remodeling

Organism: Macaca mulatta
Source: Gene Ontology annotations
Aspect: biological process
Evidence codes: IBA biological aspect of ancestor; IEA electronic annotation

The acquisition, loss or modification of a protein or lipid within a low-density lipoprotein particle, including the hydrolysis of triglyceride by hepatic lipase, with the subsequent loss of free fatty acid, and the transfer of cholesterol esters from LDL to a triglyceride-rich lipoprotein particle by cholesteryl ester transfer protein (CETP), with the simultaneous transfer of triglyceride to LDL.

Genes annotated directly (1):
- CETP (cholesteryl ester transfer protein): involved in, IBA; IEA

Genes annotated directly: involved in, IEA (10):
APOA2 PLA2G3 APOE ABCG1 APOB LIPC MPO PLA2G7 PLA2G2A LOC717517

Identifier: GO:0034374
Synonyms: LDL remodeling; LDL remodelling; low-density lipoprotein particle remodelling
Parent terms: is a plasma lipoprotein particle remodeling
